# abnormal hindbrain morphology

Organism: Mus musculus
Source: Mouse Genome Informatics, Mammalian Phenotype annotations of single-gene genotypes
Further genes annotated only to more specific terms: 441

any structural anomaly of the part of the brain developed from the posterior of the three primary brain vesicles of the embryonic neural tube from which the metencephalon and myelencephalon are derived; the metencephalon (anterior part of the embryonic hindbrain), gives rise to the cerebellum and pons while the myelencephalon (posterior portion of the embryonic hindbrain) gives rise to the medulla oblongata

Genes whose perturbation gives this phenotype (55):
- Pou4f1 (POU domain, class 4, transcription factor 1): Pou4f1<tm1Rsd>/Pou4f1<tm1Rsd> PMID:8955272
- Ss18l1 (SS18, nBAF chromatin remodeling complex subunit like 1): Ss18l1<tm1Ghsh>/Ss18l1<tm1Ghsh> PMID:14716005
- Grid2 (glutamate receptor, ionotropic, delta 2): Grid2<Lc>/Grid2<Lc> PMID:9065501
- Morc2a (microrchidia 2A): Morc2a<em1(IMPC)Wtsi>/Morc2a<em1(IMPC)Wtsi>
- Lynx1 (Ly6/neurotoxin 1): Lynx1<tm1Htz>/Lynx1<tm1Htz> PMID:16950157
- Col4a2 (collagen, type IV, alpha 2): Col4a2<em1(IMPC)Wtsi>/Col4a2<em1(IMPC)Wtsi>
- Ambra1 (autophagy/beclin 1 regulator 1): Ambra1<em1(IMPC)Bay>/Ambra1<em1(IMPC)Bay>
- Ino80c (INO80 complex subunit C): Ino80c<em1(IMPC)J>/Ino80c<em1(IMPC)J>
- Vangl2 (VANGL planar cell polarity 2): Vangl2<Lp>/Vangl2<Lp> PMID:1138408
- Kif2a (kinesin family member 2A): Kif2a<tm1Noh>/Kif2a<tm1Noh> PMID:12887924
- Gbx2 (gastrulation brain homeobox 2): Gbx2<tm1.1Mrt>/Gbx2<tm1.1Mrt> PMID:9247335
- Lemd2 (LEM domain containing 2): Lemd2<Gt(DD0639)Wtsi>/Lemd2<Gt(DD0639)Wtsi> PMID:25790465
- Ctnnal1 (catenin alpha like 1): Ctnnal1<Gt(RRJ603)Byg>/Ctnnal1<Gt(RRJ603)Byg> PMID:32258033
- Cecr2 (CECR2, histone acetyl-lysine reader): Cecr2<tm2b(EUCOMM)Hmgu>/Cecr2<tm2b(EUCOMM)Hmgu>; Cecr2<tm2b(EUCOMM)Hmgu>/Cecr2<+>
- Snx3 (sorting nexin 3): Snx3<tm1.1(KOMP)Vlcg>/Snx3<tm1.1(KOMP)Vlcg>
- Rala (Ras like proto-oncogene A): Rala<tm1a(EUCOMM)Wtsi>/Rala<tm1a(EUCOMM)Wtsi>
- Laptm4b (lysosomal-associated protein transmembrane 4B): Laptm4b<tm1e.1(KOMP)Wtsi>/Laptm4b<tm1e.1(KOMP)Wtsi>
- Pax3 (paired box 3): Pax3<Sp-7H>/Pax3<Sp-7H> PMID:15384171
- Smad9 (SMAD family member 9): Smad9<tm1Mwst>/Smad9<tm1Mwst> PMID:15899870
- Tulp3 (TUB like protein 3): Tulp3<tm1Jng>/Tulp3<tm1Jng> PMID:11406614; Tulp3<tm1Jng>/Tulp3<+> PMID:11406614
- Psph (phosphoserine phosphatase): Psph<tm1a(EUCOMM)Hmgu>/Psph<tm1a(EUCOMM)Hmgu>
- Bbox1 (gamma-butyrobetaine hydroxylase 1): Bbox1<tm1b(KOMP)Wtsi>/Bbox1<tm1b(KOMP)Wtsi>
- Luzp1 (leucine zipper protein 1): Luzp1<tm1Acch>/Luzp1<tm1Acch> PMID:18801334
- Polb (polymerase (DNA directed), beta): Polb<tm1a(KOMP)Wtsi>/Polb<tm1a(KOMP)Wtsi>
- B9d2 (B9 protein domain 2): B9d2<tm1a(EUCOMM)Wtsi>/B9d2<tm1a(EUCOMM)Wtsi>
- Hoxa1 (homeobox A1): Hoxa1<tm1Ipc>/Hoxa1<tm1Ipc> PMID:1680563; Hoxa1<tm1Mrc>/Hoxa1<tm1Mrc> PMID:1346922
- Slc25a1 (solute carrier family 25 (mitochondrial carrier, citrate transporter), member 1): Slc25a1<tm1b(EUCOMM)Wtsi>/Slc25a1<tm1b(EUCOMM)Wtsi>
- Galc (galactosylceramidase): Galc<twi>/Galc<twi> PMID:12270695
- Gli3 (GLI-Kruppel family member GLI3): Gli3<Xt>/Gli3<Xt> PMID:18480159; Gli3<Xt>/Gli3<Xt> PMID:6049666; Gli3<tm1.1Alj>/Gli3<tm1.1Alj> PMID:18480159; 1 more
- Adamts3 (ADAM metallopeptidase with thrombospondin type 1 motif 3): Adamts3<tm1b(KOMP)Wtsi>/Adamts3<tm1b(KOMP)Wtsi>
- Rps7 (ribosomal protein S7): Rps7<Mtu>/Rps7<Mtu> PMID:15384171
- Scrib (scribbled planar cell polarity): Scrib<tm1b(NCOM)Mfgc>/Scrib<tm1b(NCOM)Mfgc>
- Ranbp1 (RAN binding protein 1): Ranbp1<tm1b(KOMP)Wtsi>/Ranbp1<tm1b(KOMP)Wtsi>
- H13 (histocompatibility 13): H13<tm1b(KOMP)Wtsi>/H13<tm1b(KOMP)Wtsi>
- Usp14 (ubiquitin specific peptidase 14): Usp14<ax-J>/Usp14<ax-J> PMID:5855800
- Smad1 (SMAD family member 1): Smad1<tm1Rjle>/Smad1<+> PMID:15899870
- Pygo2 (pygopus 2): Pygo2<tm1b(EUCOMM)Wtsi>/Pygo2<tm1b(EUCOMM)Wtsi>
- Ltap1 (lipid transport auxiliary protein 1): 4933434E20Rik<tm1a(EUCOMM)Wtsi>/4933434E20Rik<tm1a(EUCOMM)Wtsi>
- m51208Hubr: m51208Hubr/m51208Hubr PMID:21559415
- Setd5 (SET domain containing 5): Setd5<tm1a(EUCOMM)Wtsi>/Setd5<+>
- Otx2 (orthodenticle homeobox 2): Otx2<tm1Sia>/Otx2<+> PMID:7590242
- Rfx4 (regulatory factor X, 4 (influences HLA class II expression)): Rfx4<m269Asp>/Rfx4<m269Asp> PMID:19887680
- Calu (calumenin): Calu<em1(IMPC)Tcp>/Calu<em1(IMPC)Tcp>
- Cyfip2 (cytoplasmic FMR1 interacting protein 2): Cyfip2<tm1a(EUCOMM)Wtsi>/Cyfip2<tm1a(EUCOMM)Wtsi>
- Patz1 (POZ (BTB) and AT hook containing zinc finger 1): Patz1<tm1Pchi>/Patz1<tm1Pchi> PMID:22886576
- Cacna2d2 (calcium channel, voltage-dependent, alpha 2/delta subunit 2): Cacna2d2<du>/Cacna2d2<du> PMID:4177347
- Anapc15 (anaphase promoting complex C subunit 15): Anapc15<tm1.1(KOMP)Vlcg>/Anapc15<tm1.1(KOMP)Vlcg>
- Napa (N-ethylmaleimide sensitive fusion protein attachment protein alpha): Napa<hyh>/Napa<hyh> PMID:2364541
- Rpgrip1l (Rpgrip1-like): Rpgrip1l<tm1a(EUCOMM)Wtsi>/Rpgrip1l<tm1a(EUCOMM)Wtsi>
- Erbb3 (erb-b2 receptor tyrosine kinase 3): Erbb3<tm1Gne>/Erbb3<tm1Gne> PMID:9362461
- Apaf1 (apoptotic peptidase activating factor 1): Apaf1<tm1Mak>/Apaf1<tm1Mak> PMID:9753321
- Cep41 (centrosomal protein 41): Cep41<Gt(AW0157)Wtsi>/Cep41<Gt(AW0157)Wtsi> PMID:22246503
- Inpp5e (inositol polyphosphate-5-phosphatase E): Inpp5e<tm1.1(KOMP)Vlcg>/Inpp5e<tm1.1(KOMP)Vlcg>
- Phgdh (3-phosphoglycerate dehydrogenase): Phgdh<tm1b(KOMP)Wtsi>/Phgdh<tm1b(KOMP)Wtsi>
- En1 (engrailed 1): En1<tm1(Wnt1)Wrst>/En1<+> PMID:15121182

Identifier: MP:0000841
Parent terms: is a abnormal brain morphology
Child terms with annotated genes: abnormal fourth ventricle morphology (28); abnormal pontine flexure morphology (2); abnormal medulla oblongata morphology (30); abnormal metencephalon morphology (428); abnormal hindbrain size (13); hindbrain atrophy (17)
